microRNA set: NONMMUG024918
Species: Mus musculus
Database: miEAA, NPInter mature

microRNAs (7):
mmu-miR-877-5p, mmu-miR-376b-3p, mmu-miR-10b-5p, mmu-miR-10a-5p, mmu-miR-1193-3p, mmu-miR-370-3p, mmu-miR-339-5p
